Organism: Homo sapiens
Source: ChEA3 tissue library, breast
Content: genes co-expressed with the factor in samples of this tissue

Co-expressed genes (300):
RP11-959I15.1, GNAT1, TAAR2, NPAP1P6, AC005722.4, AC097523.1, FGFR3P1, U51561.1, R3HDM4, GGTA2P, DUSP8P2, IZUMO1R, C10orf62, ACNATP, IMP3P1, RP11-29B11.5, POM121L10P, CTD-2555K7.3, AC068831.12, RP11-20P5.2, RP11-345P4.11, OR7A18P, RP5-998G20.1, RPSAP34, DPEP3,
SHC1P1, CICP7, AC114814.2, DMRTB1, GAPDHP45, KRT8P19, ACTL7B, MRPS21P2, AC093166.2, PEAK3, MTND2P17, OR2P1P, RP4-562J12.1, OR51S1, PURA, AC138035.3, RPSAP66, SPMAP1, ADAMTSL1, TMEM17, NYX, CLRN2, IL17B, GYG1P1, AC002523.1,
OR10H1, PHOX2B, CTDP1, RP1-159M24.1, CAPZA3, LY6L, ECM1P2, KRT74, ZNF555, MARK2P17, OR4A4P, DMC1, SLC4A9, FGF6, UGT2A2, OR4B1, DRD3, OR2L1P, DAGLB, AC062016.2, RP1-169K13.3, AQP2, NUS1P3, CH507-236L23.5, UBBP3,
RP11-548K12.7, RUFY3, RP11-963H1.1, SERPINA2, BMS1P8, RPL34P29, RP11-570J4.2, RP11-351O2.2, AC111200.7, FATE1, IFNA10, SLC25A36P1, GAPDHP23, POU5F1P6, AC104131.1, LA16C-60H5.7, BCAR1P2, RP11-420L9.2, TAS1R2, LHFPL1, GLTPD2, AC006130.4, KRTAP4-5, OR4G4P, IFNLR1,
GLUD1P3, RP13-672B3.5, HMGB3P7, RP11-344N17.6, SPATA31F2P, OR6J1, LGI3, RP11-548K12.6, PLPP4, AC006022.4, RP11-6B19.3, DENND1C, KRTAP5-5, AF238378.7, NTSR2, TMEM229A, KRT27, OR1A1, CBFA2T2, SLAMF1, POM121L4P, TNRC18P2, KRTAP10-3, RP11-417B4.3, RP11-810H18.1,
RPL18AP16, IGHVII-78-1, ASIC2, CICP19, RRP7A, GPR83, ALG1L15P, TMEM235, ZAN, HIGD1AP14, CST13P, RP11-424C20.2, FOXP3, AC013399.3, REG1B, MPC1L, CD2, CACTIN, RP11-116B19.2, LCN9, RPSAP15, KIR2DL2, MAGEA10, CRLF2, DNAJB1P1,
RP11-395C3.1, OR2T27, PRSS36, CDNF, MAG, AC104308.2, SALL4P6, MTCO1P52, RP11-457I16.4, CSF2RB, RP11-1360M22.2, RBM8B, GLUD1P2, OR4A42P, RP11-492D6.3, GAPDHP21, FKBP11, TMEM97P1, SFPQP1, CLUHP3, GLT6D1, IL3, KRTAP4-1, TEX55, GRAMD4P6,
LILRP1, SERPINH1P1, PDE4C, ADAD1, DUSP8P1, MRGPRX3, BPIFB4, SPATA31E2P, CTC-295J13.3, AC010240.3, ATOH7, RP11-368P15.1, CTB-52I2.4, MROH7-TTC4, R3HDML, SSTR4, DXO, MUC17, RFKP2, PGA5, GOLGA2P4, RIBC1, ZNF71, CCN6, KCNK4,
GAPDHP48, ZMYND15, OR2A7, PTP4A1P3, SIGLEC12, IGKV2D-18, RP11-356C4.6, HLA-J, OR2A5, RP11-267M23.6, OR2L2, ATP4A, NKX2-3, HMGN1P2, OR7A1P, RP11-404G16.2, RP11-24M17.5, ERICH4, LIPM, CCDC12, TTBK1, AL022345.10, PLA2G6, HNRNPA1P39, CAPN14,
SMAD4, RP11-335G20.7, RASGRP3, NF1P12, AF196972.4, OR8G1, DEF6, SSX6P, OPN4, AC005336.5, KCNT2, RPP25L, VRTN, POU2F3, POM121L6P, AC009518.2, ZNF415, DPEP2, CICP13, RP13-93L13.2, KLF2P1, RP13-444K19.1, OR52B6, DEFA5, RP11-791G16.4,
SNX18P9, DMRTA2, TOMM40L, CTD-2200P10.1, OR7E158P, CEND1, ZNF274, ITIH6, OR51H2P, NKX2-6, SLC36A3, RP11-409K20.7, TRPV2, MYLKP1, CTD-2160D9.1, PRR13P3, MTCO2P9, EPC1, RP11-1212A22.4, CRYGN, PRAMEF15, MEP1AP4, OR6C2, HSD3BP1, RP11-146E13.5,
PSD2, HRH2, MROH4P, SSTR5, ZFYVE21, TRIM49D2, HNRNPA1P70, RPSAP40, ZNF689, PIK3AP1, SH3BP5, KIR2DP1, RP11-698E18.1, DEAF1, ZSCAN5B, IGLC6, CCDC27, SLC25A6P1, TRIM24, KCNK12, OR10H2, HYPK, KIR3DP1, LHX6, KIF4CP

Transcription factor: NR1H3 (nuclear receptor subfamily 1 group H member 3)
